microRNA set: box H/ACA snoRNA binding
Species: Homo sapiens
Database: miEAA, miRPathDB GO Molecular function mature

microRNAs (1):
hsa-miR-324-3p
